# ZNF701

Organism: Homo sapiens
Source: Harmonizome dataset JASPAR Predicted Human Transcription Factor Targets 2025
Set type: transcription factor
Association: target gene-transcription factor associations predicted using known transcription factor binding site motifs
Measurement: association by computational motif search

zinc finger protein 701.  (NCBI Entrez Gene Database, 55762)

Genes (2500):
ANO7 GRIK5 NME8 BAIAP2L1 SYCE3 CIMAP1A TSPYL2 PLXNB2 SPATC1L DMRTC1 CTCFL MAP3K15 UCMA TRAPPC9 LMBR1 PPAN-P2RY11 MSRB2 NAA38 TESMIN CHD3 ZNF395 PABIR2 KSR2 IQUB RNFT2
SPRING1 LHFPL3 LDB2 DKKL1 PBX2 LINC02893 PLPP2 ZNF574 HAPLN4 MAP1S CAMK2N1 KCNK15 SERPINF2 BHLHA15 PAPPA NOC2L TMEM164 UBE2L5 SIGLEC15 FOXA2 R3HDM4 VGF SSTR3 FOXI1 KLHL17
MRGPRE CNIH3 SHISA7 B3GNT8 SLC8A2 NOVA1 ULK1 MEIS3 CPLX1 PHF7 IGLON5 CACNB4 YPEL4 KALRN LRRC4B PDE8B NXT2 LRP5 WWC3 SHOX2 TSHZ3 KCNQ2 SMURF1 CADM4 GRID1
PODNL1 SLIT3 GPR26 TEX9 PRKCA CDH24 FBXO11 COL5A1 EML3 SPAM1 NPY4R2 SHOX TVP23C-CDRT4 PHF21A RUNX1 ACVR1 UPP2 LMTK1 ZC3H4 SMG1 LIN9 PPP2R5C SMIM24 ZBTB7B B4GALT5
MPP3 POU2F1 SUMO2 CRHR1 TOP1MT MEIS2 EZR AGRN GPR83 JAZF1 CCNI GAL3ST3 SERTAD2 MDGA2 JPH4 FZD2 RAB6B PDE9A RORA NOVA2 SAE1 HPSE TYR TMEM240 H4C15
SLC39A13-AS1 BRWD3 AMMECR1L FOXF2 SCUBE3 WDR45B CD200 MACF1 RGS10 MCF2L SLC6A8 XPNPEP2 PRRX2 SEMA3F NOTCH2NLB SPPL2A FAM234A RFX4 HNRNPF ENPP6 GALNT15 RFX3 NTRK3 POU3F2 USP34
GAP43 GDNF CRB2 ARHGEF1 SLCO2B1 CDHR3 CSF2RA BCL11A NPPC EGFL7 ARRDC1 PLD5 ADAMTS2 ZFP41 SH3PXD2B TRIP6 CT45A8 DENR UNC80 AMPH HLA-F SNX16 ERG LIF AFG3L2
OPCML PLEKHH3 ZIC5 TUT4 KCNIP3 WEE2 DENND11 NR6A1 MSX1 KIFC2 SURF1 POU4F2 ZDHHC14 POU3F3 SLC16A2 GRK5 MED13L ASTN1 SLC18A3 TNS1-AS1 NRAS SMAD2 HOXD3 CACNG4 GABBR1
IGSF21 SLC45A4 EMX2 PIANP ZNRF3 DIRAS1 DACH1 NKX2-2 MSRB3 COL24A1 CNRIP1 BMP1 APCDD1 KREMEN2 PKN1 TIAL1 CAMK2G TSPAN32 HID1 GCGR BACE2 SUCLG2 CSNK2A2 CSMD1 FAM131B
KANK2 SHISA5 PRDM16 GDF6 WIF1 UBR5 HNRNPL ATXN7L1 ARID3C AFMID H3C7 SEMA5B TWSG1 ING3 B3GAT1 EIF4G3 LTBP3 BEND5 KLK12 ENAH ZNF160 CABP7 BRAF EPHB4 NETO1
GPRIN1 EPS8L2 RCAN3 SPESP1 TRIM62 ETF1 POM121L12 ZBTB44 CUL7 CHRNG ENC1 EOLA2 MARK1 CAPZB PCDH7 CARD11 TESK2 UNC5C INPP5F GHSR HDAC5 FRMD1 LRIG1 IFI27L2 AVPR1B
FOXO4 SDC3 TK1 KRTAP5-7 RCN3 PFKL XKR6 ZNF705B LHX4 OSER1 FOXF1 IRX5 DOK7 KCTD15 PEMT SAMD14 SFRP2 PPP2R5E CD163L1 WDFY1 TGFB1 COMMD3-BMI1 GEMIN4 PLAAT5 KCNH8
ZNF827 GSDMD ALMS1 NOG FBXO41 SPATA31A3 ERC2 EPX SETD1B ADGRL3 NPAS2 LMNA MEX3A AMOT THUMPD2 TELO2 KIF12 SLITRK3 TEAD3 HOMER3 WBP1L GNG5 CNOT4 CAMK1D KCNB2
WSB2 KCND1 FSCN1 TGIF2-RAB5IF XAGE1A VPS37C ZNFX1 ADAMTS7 CD99 LUZP4 NEFM THSD7A PRSS22 STK24 AAMDC CYP46A1 TNFRSF13C ZNF579 IRF2BP2 PRICKLE4 SATB1 ARHGAP22 TWIST1 PIGU RTL4
ZNF616 MYPOP BOLA2B PIERCE1 MOGAT2 KRT86 PINX1 ERFE CMBL LIN28A AKT3 PAWR IGF2BP3 GDF15 PXDN FOXH1 KCNAB3 SQSTM1 GNG4 BCL3 UBTD2 FXYD6-FXYD2 PPP1R18 VAV1 USP27X
SCNN1G PTPRF STON1-GTF2A1L REV3L LEPROT RIPK2 PUS1 SH3D19 SSTR4 MATN4 DVL1 KCNMA1 GRK3 DBNDD1 NR1D2 SKIL CNTNAP2 DCUN1D3 CLEC11A PDCL DNMT3L IGLL1 EMP3 AGO2 ARRDC2
KLHL35 CNOT6 DPP8 LOC390937 ATP2A1 MINDY4 TSPY10 HOXC13 MPZ RBPMS2 BRINP1 RGS17 BCL9 NDST2 SLC25A23 GALP NECAB2 SFTPA2 ZMIZ1 CHSY3 ERBB3 UNC13D SLC66A1 SUSD1 DNPEP
SLC6A1 FAM3B MUSK SMARCC2 ROCK1 STK4 CLSTN1 ALPK3 SLC12A9 BTN2A2 LY6G6C ABTB3 MCIDAS NAT8 MRPL23 PLEKHF1 DPF1 XPO5 NR1H2 ZNF488 MAGED4 GLUL NUTM2E PATL1 PAQR3
GABRA3 ZSCAN18 DRD4 KLK8 ADCY2 VWCE CLCN2 GPSM1 PIK3R3 NAPB SLC38A1 P2RX7 ZNF367 RNF103 CERS1 MRGPRF NXN ANGPTL8 AK1 POLK FOXE3 BSG CDC50A PGRMC1 ZNF521
PROK2 MAN1A2 GRTP1 GTF2IRD2B ZNF384 OAZ2 GPALPP1 IFNL3 ERI2 DHDDS IGF2BP2 CPNE5 KPNA3 MAP3K3 TBC1D5 TMEM276-ZFTRAF1 LRP12 CORIN TBKBP1 S100A13 ADAMTS9 OXER1 PLPPR3 BTBD17 TMEM89
ERICH6B MXRA5 RYR3 RAB6A PRSS12 SALL4 ITPR2 AURKB COX17 PIGO GAREM2 TTF2 CD8A PKD2L1 ZFP36L2 RSF1 PDE1B VARS1 ARHGEF5 CHRM4 DNAH3 ADAM33 VAX2 RUFY4 LMAN1
NECTIN2 DYNLL1 PABIR3 LGALS7B KRTAP4-8 TPBGL PTPRD TRIM71 COL12A1 CAMK2D CSAD CMTR2 DDIT3 PPP1R12A UST SHANK1 CHRDL2 TYROBP PDLIM7 PLA2G12A C1QTNF5 NCOA1 RNASE7 ATXN2 SERTAD4
FEZF2 SOS1 PTCHD1 MOGAT3 ZNF319 AIF1 FYN SH3RF1 PRR22 SMG6 PRSS16 SAMD1 RDH11 TPTEP2-CSNK1E TINAGL1 FGD1 ATP5PF AKR7A2 PTPRK BHLHE40 PROC PLCG1 NKX1-2 BACE1 FAM78B
RINL MAGEA9B TRPC5 PPP1R16A XRCC1 BCL2 CFAP43 PARD3 PTMS TLCD1 MAMSTR ADNP GNG8 FA2H ELF4 KLK10 CACNG8 HOXD10 TMEM121B ARAP3 KCNQ1 SMG7 TRABD2B HSDL1 DNAAF1
ANO1 MAGI1 PPP3R2 DUSP16 ADCK5 TNRC6C HOXD13 ADRB1 PPP4C KANSL1 TRIM26 ZNF836 SPINK2 RORC CT45A7 CLN3 ITPR1 HTR3D NGFR CHST2 RCAN2 PPP6R1 RNF139 HERC2 SPACA5B
PRDM11 TXNDC16 SNX6 RAPGEF2 TBC1D9 FGF10 R3HDM2 NUFIP1 KAT2B REXO2 PPFIA3 CCDC92B HS3ST5 ECD KLHL13 HLA-DMA MLLT3 ROM1 COL13A1 TNFRSF9 FIBCD1 PAH TMEM221 LIN7A ITPKB
ZNF280D OPA3 TPM1 SLC24A3 MANF CAVIN1 KRTAP10-1 NEMP1 TYRO3 KCNT1 SLC39A7 NHP2 WNT3 WNT9B H3C13 MAB21L2 DLG5 GRIP2 FAM120C CUEDC2 SYPL1 PPP1R3G DLGAP3 NPRL3 FCHSD2
CD302 CRIM1 GFY DOCK11 TMEM245 NOTCH3 ASCL1 PTPN9 SGCE DCTN2 PRLHR MMS19 CRTC1 KCNK9 PAX1 NCF4 FMN1 CCBE1 FJX1 MLXIPL KLF16 CCZ1B RBPMS GLS2 GHDC
BCL7C KRTAP4-11 GJD2 ALDOC DOCK2 CEND1 HAS2 NBPF10 QTGAL FGF13 PRKD2 BRD10 CYP24A1 MAPK10 ERLN DNAJB5 GNS TBC1D30 COX8C DNAJC13 POLH ZNF703 RBM15 UBE2W MBD6
POLR1D PADI2 PASD1 VENTX CLDN19 PCDH15 RNF217 ZBTB4 TG CFAP276 ACTR6 SRPRA JAKMIP1 CBX4 ISL1 RIMS4 OR2W1 UPK1B KDM2A PDGFB INO80D PLEKHM1 DNMT1 S1PR2 CARD19
CHML ISL2 LRBA DUSP12 USP25 DNER DNAJC5 BUD13 RAET1L SETD7 ST20-MTHFS CACNA2D4 GOLGA6L1 HNRNPH2 XKR7 TP53INP1 ATP1A3 DNAJC22 POU4F1 PRR36 ZNF641 SMIM29 ADCY8 AFF4 FBXW7
TUBA8 TTLL9 DUSP15 ALOX12B GOLGA6L24 GRHL1 UCN2 SBNO2 NKD2 TXN2 AMIGO2 SLCO3A1 CEP72 LGALS4 MCEMP1 GPR27 DYNC1LI1 VEGFC CDC42BPB FOXRED1 TNFSF9 PROCA1 CACUL1 NAPRT SEC14L2
TPT1 RREB1 ELOVL4 CT45A10 NKX2-1 MAX SLC66A3 NHSL1 ZNF385A ITGA5 STIMATE STIMATE-MUSTN1 SLC12A7 LEFTY2 PRPF40A LRATD2 KCNJ10 PAIP1 NKX2-8 TRPT1 ZMYND19 ARPIN-AP3S2 RGPD3 PILRA ZNF503
KRTAP10-5 KRTAP4-12 LINC02762 SCN4B TRIM21 KRTAP4-5 APOBEC3D NHSL2 WNK3 ADAMTS3 RAI2 PATE4 ANP32A PRSS36 POGZ MLLT6 APOC2 XPO7 FASN LRRC3B VSTM2L SHC2 PRDX3 KRT16 OTP
ATXN1 CADPS2 PLCXD1 SIRT1 PTPN12 NKX1-1 ONECUT3 TSC22D1 SALL3 LRRC10B CIMIP2B IL17RA ATP2B4 PTH2 SPATA1 INSYN1 CALN1 PEG10 MYO5B PPP2R3A INSYN2A C1R DCAF5 NANOS3 MAP3K21
NR4A2 ALDH4A1 CADPS DBX2 TENT5B APOBEC3G HIF3A TACR1 CD177 RASSF10 PTGR3 HHIPL1 RAB12 TRMT6 MN1 SLC23A3 NPDC1 DIAPH1 PLPP1 AP5B1 QRFPR CRLF2 TRNP1 PRMT6 ARHGEF17
CHPF HSPA12B TAC3 GATAD2B SERPINE1 TMEM151B KCNC1 LAPTM5 HEXIM1 ZFTRAF1 TBC1D3I TRARG1 PMEPA1 SH3GLB2 SOBP STAC2 LBHD2 YWHAG SCN2B ST3GAL2 LNX2 ATP6V1B1 MRPL41 DIPK1A CHCHD7
SPRED2 CHD1 CNTN2 KCNN3 CYB5R1 FGF3 SPRN OR10Q1 AUTS2 BRD1 MMP11 PDGFA KRI1 CLTRN MYBL1 LOC107985101 KLF12 ZNF652 AGPAT3 ZAP70 NKAIN1 CBLN3 CHERP ENTPD2 FMNL3
XKR4 MGAT5B UBTD1 PHF21B GSDMA EFCAB6 TICAM1 SRPK1 SF1 DCHS2 ATP6V0B CILP2 ENTREP3 UBE2E1 LY75-CD302 LONP1 BCL11B BCL6B STX1B MPPED2 USP38 TIMP2 LRRC38 SSTR5 RALB
COL22A1 DAZ3 DAZ1 HIC1 ADCY5 HP1BP3 H6PD ZFPM1 SLC9A2 AGXT2 HTRA1 IL36RN LENEP NABP1 SIGLEC14 SLC9A7 GARIN5B RHOD SMIM38 ACRBP ARMCX5-GPRASP2 SND1 CCDC122 NLGN1 CYP4F22
CIZ1 MAGEC1 MARCHF10 USP39 ENPP5 PDE4DIP NCCRP1 TTC7B PIAS3 POU6F1 PDCD1 DCAF12L1 AQP3 INCA1 SNRNP27 BBS2 FST MYO1F TTC3 EVPL EIF5AL1 SEPTIN10 SETBP1 PPM1H CACNG6
RELN AIF1L COCH SHISAL2A TRAF3 GNAQ TRPM5 CRABP2 FAM131C OOEP TMC8 MYZAP ASMTL SEC14L3 POU4F3 PLA2G10 MECOM PHOX2A PIGP GOLGA6L2 UBAP2 SPEM2 SLPI SDCCAG8 MAP4K2
EVX2 PTPRH SLC7A6 PHPT1 RGS9BP LAMA5 PRRG3 ERVMER34-1 ADAM19 EXOC7 LRIT1 ITM2C TEX12 NLRC5 GRM8 GCAT FBXL17 CYTH2 ZSWIM9 GABRA4 SEMA7A MAP3K7 GNPDA1 TRIM24 ZNF281
TAF4 IDNK MAGEL2 FNDC10 ANKRD27 NLRP4 TMEM229B PJA1 ARNT2 LPCAT1 ZNF554 CENPT CNFN PUS7 CASK GLTP CIMAP2 COL20A1 MXD4 SPTBN1 NAPSA SALL1 SYP USP48 GRM4
CD79B AURKAIP1 MYL6 EPHB6 PSENEN CIB2 IDH3A SGSH HRK ZNF18 TAS2R1 PKMYT1 KSR1 ELOVL1 HS3ST6 SYN1 CERT1 XPO1 CLASP1 RIBC2 SMC1B PKDCC PRKN DRC4 RASIP1
SV2C TEKT1 DCBLD2 TRPC3 MESD ELOF1 KCNT2 THSD7B FASTK RGPD6 KRTAP4-6 NOTCH4 SLCO5A1 ITGA3 VEZF1 MED6 OTUD7B HOXA5 KCNV1 EPB41L2 GALNTL6 CD37 RFWD3 FAM236C MORN5
CLCF1 MTFMT GRIN2B PDE2A HERC4 KRT8 ADPRS ALPP ALKBH5 OR1S2 PRCD RCAN1 ZNF860 SLURP2 SENP7 NR0B2 HSD17B4 CAMK2N2 CSF3R PRPSAP1 MMD2 KRTAP4-3 CDON VWA7 ORMDL2
ZFAND5 PATZ1 SPMIP8 CALB1 OR10H5 SNTG2 C1QC HSD11B2 PTGES3L-AARSD1 RUNDC1 PURG WRN NAB2 CDK13 ABCB9 AADACL3 HSD11B1L ELOVL2 KIF13B BFSP2 GRIFIN PAQR9 NBPF14 KRTAP10-3 FAM221B
KAT6A AGXT PURA HEPHL1 APOBEC3F ORC4 RTL8B EGR3 STRN MIGA2 PRKCQ GRSF1 MFGE8 U2SURP FBXL15 XKR5 CBX6 TCTA NRL SUMO1 MNT KRTAP12-4 TTBK1 CDH23 SEMA4A
TP53I11 GRIN2A KCNJ8 MYO1E FOXA1 MRPL40 ZNF761 PPP1R12C NRP1 RRAD ARL6IP4 MAP6D1 ADAM8 ZNF653 RING1 HMGCLL1 NLRP3 NKX6-1 SCAF1 AK8 GMIP ARHGAP10 CTNNBIP1 ZSWIM4 METTL8
GTF2B LCORL KIF1C MAML3 MYCBP2 SSH2 FXR2 CERK GSKIP SPATA6 CNTNAP1 SEPSECS SMIM32 PSTPIP2 ABHD15 ATP5ME SHKBP1 ALCAM NRSN2 AIFM2 POLR1B ADGRG2 ST8SIA6 SH3PXD2A P3H3
S100A6 NIPAL4 NDUFAF6 MGAT4B TAOK2 FAM110A CD68 OR56A5 EML2 RGS8 TSHZ2 BAZ2A KLK1 BAG6 ANGPTL6 ACTL10 DGAT2 GNA14 ZFYVE28 ZNF740 PCDH10 NTSR1 LRRC37A3 OSGIN1 TNS2
SERPINB8 GTF2A1 XYLT2 FOXC1 C1QTNF4 PF4 PIKFYVE TSC22D4 PRAME HOOK3 THSD8 SIGLEC5 PGAP1 TNFRSF1B PIP4K2A PDGFC TCEA2 TARM1 HAUS8 TCEAL6 CLIP3 LTC4S CAMKMT AXIN1 CERS6
PTPRU BLNK CTBS CHEK2 ACOXL MED14 IRX1 ACTC1 POMC CYP2A6 SGPP2 CD164 ABHD17A GALR3 ASF1B CHD6 PTPRR PRXL2B DOC2B CAMK1 SMTNL1 DNAJB2 CCDC6 CC2D1B GSTT2B
GOLGA6L6 PAXX FGF20 STAT5B UBE2R2 PLPP4 NKPD1 FAXDC2 NUAK1 NSDHL KDM3B PIGW RAI14 USP32 CPVL ZFTA KCTD11 KIRREL1 HAP1 EIF3G CFP UBE2J2 AHCYL2 CLIC3 CENPS-CORT
MIER2 THOC2 ENOX1 STOM DPY19L1 LYPD4 USP37 GATA5 BACH2 CLDN15 CAMSAP2 PHOSPHO1 CYS1 CEBPZOS PSME2 CDH22 LSR HMCN2 SLC25A37 DDX43 ATG9B L1CAM SURF4 SMIM10L2B CD93
SLC43A1 GAST ADAMTS5 ANKRD17 PRPH2 SMIM44 DMRTC2 MICALL1 AHDC1 HOOK2 TMEM65 DYRK1B TMED7-TICAM2 NR2F6 CPLX3 CH25H ZXDC APOC1 COLEC11 MTMR1 CSMD2 FAF2 EIF2AK4 CARM1 DENND4C
TP53TG5 AQP12A BTG1 FAM193A IL15RA SEMA5A SYBU ING5 DTYMK HDAC10 ACD SMYD4 KIAA1549 FBLIM1 F2R LGALS12 FAM111A ACTL6B PDS5B LSM14B PDE4C CXCL5 TNRC6B KCNC3 RASGEF1A
NR5A1 PHYHIP PI4KB CRTAC1 GPR63 TEX13C GP1BA OPN1LW DCAF15 TMEM132E PPFIA4 HECTD4 SPTAN1 UNC119 TMEM276 UBA3 PPP1R15A NUDT19 TEX19 CMC4 TMEM263 YPEL5 SKIDA1 SYT2 MTARC2
TRIM58 LILRA6 GPER1 SNRPA ARRB2 MOCOS SPNS1 RGL2 PWWP2B KLF11 ARHGAP35 UTP3 MAGED4B HLA-G KDM6B TENM1 PIP4P2 FBXO39 MAN1A1 RUVBL2 RASEF CRHR2 STX16 CD44 AP2A1
FUT2 APOBEC2 CCNE2 EFEMP1 GRAMD1B SYNJ2 VILL CUL3 CHORDC1 FXYD3 ITGB8 ACADVL CHST3 PLCXD2 TRERF1 APH1A LYRM1 ENO2 HMGB1 B4GALNT4 PPP1CA ARHGAP32 HEMK1 PLK5 YTHDF3
RAB33A FOXG1 BAD ZNF48 KCNAB2 KHSRP ARHGEF10L CACNA1H ANO10 PHGR1 FAT3 ARAP2 NLRP11 KRIT1 NECTIN4 ODAD2 IL4I1 AKAIN1 FLII ABCC3 NKX2-5 NDUFA8 SLC25A34 UMODL1 SERINC3
LRCH1 P3H2 DBF4B ATOH1 LRCH4 ANXA5 PSG6 MAD2L1BP SP4 SMC6 EFS TMEM255B ST14 SLC22A17 RPS19BP1 GRB14 PDLIM4 FRMD4B HELZ RNF32 PDS5A LEF1 DNAAF11 MGAT4D RHOC
HOMER2 PLAG1 OTOP1 ATP8B3 POM121L2 KRTAP5-11 CERCAM KLK9 ZNF7 ATP2A3 PAX4 SEMA4D SLC22A31 YJEFN3 KCND2 DGKA MTX1 BPIFB1 SSRP1 PNKD RC3H1 PRSS33 TRAF6 RAG1 KCNA5
PRKCSH IRS4 MYBPH PFN1 CCNY ANKDD1A FASTKD3 HNRNPC GATA2 NCK1 USP22 RNF135 SPATC1 CPNE1 ATF6B NEDD4 WDR91 SOX21 PTGES3L CIART CNOT3 RGS7 VIRMA DENND4B ANKRD44
TTC6 SMIM17 DNAJA4 AHCTF1 AXL FEZ2 MICOS13 HES4 CD1E SFRP5 MAGEA1 CCDC190 FUOM HHATL TUBB6 PPP1R14D MKS1 TFCP2L1 TSLIG3A AGTPBP1 MIA3 GNG14 CCDC120 CSPG4 TBC1D9B
SLC27A1 MYB LACRT GOLM1 TTLL10 TSPAN2 RNF208 CHRM3 ASB10 SIM2 GNA13 SLC2A7 BLVRA CRYZ TYW3 LMO1 PAX2 TBX3 RXRB IPMK MAMDC2 AAMP WBP11 MYOZ1 CIBAR2
PSG4 TAGLN2 SAMTOR EEF1D LRIF1 CNNM4 EVA1B MFSD2B CHADL CNOT8 ZFR SYT13 TAS1R2 ZNF865 WDR90 PTRH1 SHROOM4 HR SLC6A4 HOMER1 ARL3 HIBADH SIK2 RPE IRF2BPL
STAG3 SLC6A18 PIAS4 SEZ6L2 SNX33 KRTAP11-1 TH FBXL20 SOX11 LHX9 CDK4 HRH2 CYP26C1 TMEM275 MAGEB2 NRTN ATP1A2 CHKB KCNK13 CNOT7 CCT6A SEMA6B CAMK1G HS2ST1 XPO6
NACAD POLD4 NKG7 COL27A1 DGLUCY LY6H SENP3 SCN4A FXYD2 KLHL34 PSCA PTPRJ KPLCE TRIM67 FOXP1 GOLGA6L26 ROBO4 EXOC2 MYO9B PLPP6 TOB1 HPN CTSE DCAF17 INSL4
TESC SEC63 FSIP2 RPL38 DPEP3 MTMR9 COLGALT2 JAG1 LINGO3 TRIM37 SCX SMPD3 PPP1R14B LINGO4 NUBP2 IRAG1 NKD1 SFXN2 APOM CTNNA1 COG2 MLEC P4HA1 KIAA0319L ADAM11
MMP19 SOCS3 SLC25A15 RAD21 LIAT1 UBQLN1 ATP2B1 PHIP LRRC32 PRR29 NSMF MAPK15 STRIP2 TNKS2 P3H4 MCM8 PRTG ZBTB21 CHAD KIF26B ANKRD52 BRAT1 GSC KCNMB4 KRTAP12-1
EEF1AKMT4-ECE2 SYNPO GUCA2A PGR KLHL1 FNDC4 RABAC1 RABL6 SEPTIN3 HYAL2 TAF1B TAF8 ST8SIA2 GRAMD1A AKR7A3 ENPP1 LTBR FAM120B RAB11FIP2 KLK14 WWC2 TMEM68 GIGYF1 DLX1 AZIN2
SSR1 ZNF541 SCMH1 BEX2 FGFR4 IRF5 SLC25A6 GOLGA8B DESI2 CDSN CDK12 NXPH3 NAT16 WT1 PNMA6A PIEZO2 MAFK GGTLC2 MLLT1 DGCR6L FAM163B IL22RA1 RHPN2 SLC1A4 SLC12A6
FBN3 LRRC1 DMTF1 THEMIS2 PCSK5 INO80 STKLD1 NPAS3 PRR3 EMX1 ALX3 ZNF609 KCNC4 F8A2 FNTA RUNX3 CAPN11 CCDC116 F8A1 PCDH8 EIF4EBP1 SLC12A2 PREPL SLTM FBLN2
DUSP2 PRR30 TOB2 MAGEA9 FOXK1 OLFM2 RRP7A MMP23B TCL1B ZKSCAN2 NEK1 IGF1R GOLGA6L10 SLC25A21 DCAF11 XXYLT1 KLHL25 LGALS3BP SOWAHC TESK1 CACNB3 ZC3H14 SEPTIN1 IDH2 SEPTIN7
ANKH GOLGA8K CHMP2A STARD9 FGF5 DDX56 MTA1 TERT NR3C2 LTB SYNC CCDC110 VANGL2 LACTBL1 IL23A COL11A2 LRRTM1 SERPINH1 ADAM12 ATF5 SLC17A8 MPG TUB WBP1 ETNK2
TMEM161B GSTA3 KRTAP12-2 ZER1 SNX21 PPM1N RBCK1 NUB1 CLBA1 LDHD GAPVD1 PAQR5 PPTC7 NMI PLPPR4 HNRNPR SLC34A3 CCT6B SBNO1 PLEKHH1 B4GALT1 PTPMT1 PABPN1 ZFHX3 CCDC24
CAMTA2 CD40 ODAD1 CARMIL1 RUMY4 MPO PTGES2 GALNT9 TMEM52 SRR SUSD4 LRFN1 PHRF1 PCSK1N HECA ITPK1 ALAD ALDOB NSF PITPNM3 SYNGR1 SCT TGFA PCIF1 RGMA
RPP38 IVNS1ABP TRAK1 WNT10A ZNF626 MEMO1 TEAD2 DIXDC1 STAU1 LY6G6F SPRR1A SLC35G3 PRR12 VMAC CTDSP1 NR1D1 ZMYM2 F13A1 CTNNAL1 GPR12 ZNF618 LRRC74B CDC37 PDE8A PSMD4
MICALL2 TBC1D3G TCAP SDR16C5 KDM4B COPS9 ARHGAP9 ZNF212 ACTN4 NME5 GPX2 CRAT KCTD13 APPBP2 KEL PDPK1 NT5C3B SPMIP1 CACNA2D1 TMEM238L SH3BP2 AGFG2 CLIP1 TMEM253 MYO1G
SUMF1 STAT3 NES TMEM170B PHACTR3 SCRIB PDCD7 NEUROG2 EP300 SCO2 ESYT2 RUVBL1 PARVA PUSL1 DAGLA KLHL32 FAM25G TMEM220 TTYH3 HHIPL2 CTSD ATL3 DOCK9 ARL17B TMEM200B
TMPPE GLB1 CKMT1A CKMT1B HS3ST1 NAALADL1 RRAGC STEAP3 TLE3 ACAP2 CDK17 SERPINC1 MARCHF11 CLIC4 ARK2C MAP10 POFUT1 PLAGL2 ADGRB2 LSM2 DENND3 TGFBI RCE1 PYDC1 TSNAX
SLC22A6 TRAPPC4 RPS25 POLL GATA1 CD99L2 USF3 SHISA8 GDAP1L1 TNFRSF4 COL4A5 COL18A1 ICOSLG ATP8A1 PLEKHG4B MEGF6 SLC6A14 TRIB2 ITGB4 NUP62 ANKRD16 CMKLR1 SUV39H2 DSC3 SCARF1
WNT10B CLEC19A MFHAS1 UBE2L6 MAF ZNF280C ZSWIM6 NYNRIN TNNT3 ZNF256 PRTFDC1 RTL5 FEV DENND6A POLR3C RNF115 SIX3 TNIK PROX2 ACTG1 CHAMP1 TFRC CD320 UBE2Q2 NTRK1
ELOVL7 PCDH20 PIP5K1C WNT9A LANCL3 GRK2 ARHGEF7 CREB3L4 TSSC4 PNRC1 TRIM15 ARHGAP42 SHBG CMAS SCRT1 UACA ACTRT2 GPR50 FOXI2 FIGLA ANKRD9 PDE4D RER1 BTN3A3 GPR4
NPHP3 KRTAP4-2 RTEL1 MYF5 BCORL1 LMBR1L ANKIB1 LIMK2 STX1A CYP26B1 GTPBP2 LELP1 ZC3H12C TMEM219 LHFPL6 OXCT1 TET1 ERAP1 ITGA11 UQCR11 STMN3 RASD1 IL25 FGF18 EXOC1L
ZCWPW1 CEACAM16 TTC7A EML1 BRMS1L N4BP2 DOCK7 NT5C ORAI3 RNF152 RDH10 DLX2 EPS15 EPN3 PSIP1 WNK4 SNCA DERA TTC36 MAP2K3 USP2 TMED3 ABAT AS3MT VWA5B1
ITPKA SLC39A4 DNAH17 MX1 AGPAT2 SIPA1L1 KRTAP4-1 ZNRD2 PAGR1 REM2 INHBE PCOLCE TMEM185B KIF9 HAPSTR1 CLSPN G6PC3 RPS6KA1 B3GAT2 CCDC62 PPDPF FAM110D LTK MBTD1 RABIF
METAP1 RASA4B ZBTB7A DLX5 CD207 ARF1 ADAMTSL1 NTNG2 KCNK12 TOP2B PDE5A MCM10 CCL21 RNASEH2A RAB13 PTF1A ATG2B IGFBP5 GOLGA2 NUP188 ACVRL1 KIAA1755 CELF3 HEATR9 MED15
PROP1 SLC6A20 POC5 CYTH4 COG1 ESPNL DNMT3B TAPBPL C1D BFSP1 DSTN PLAU PHAX CHRDL1 EHMT2 GSTM4 ARF3 PDIA2 TMEM163 SOX2 PIPOX MARCHF4 RNF19B CCDC124 TRPV5
RPL39L NFXL1 TIRAP SRRM3 NR2F2 UBTF SELENBP1 NUP54 RIIAD1 SYNGR4 ZNF296 TMEM143 PRDM12 DLL4 ADSS1 LDLR SIGLEC6 FSCN2 PROKR1 QPRT PLA2G1B TLCD2 MRPL11 SH3BGRL3 DMPK
FZD5 GEMIN8 PCDH18 OTOP3 PIM3 GABRP SRPK3 SMIM22 SEPTIN12 MSL3 FBLN5 PPP5C ZDHHC21 KRT14 COL8A2 FAT2 SRL ALK PPIE SEMA4G BMP7 HMGCL MROH6 SRRM4 CST2
TEX13A OR5B21 DGKI AP1G1 NUTF2 MRPS22 TMEM116 RTL8A NXNL2 WAPL PLCD3 GNA12 PTRHD1 KRTAP10-2 MMP28 EFNB2 PELI1 GPC2 DOCK6 ZDHHC13 CCNF CCL14 WNT3A IGFL3 EOGT
IGFBP7 CFB SLC25A47 CUX1 PPIB TASOR HOOK1 FAM90A17 FAM90A16 FAM90A9 FAM90A8 FAM90A18 TIMELESS ZNF320 SSNA1 EXOC6B MRPL13 PRSS56 CFAP119 PLXNC1 FOXP3 CELSR2 CCKBR TRIM7 PNMA1
MYCL LHX1 IFFO1 BAHD1 CDH17 RPL28 MXRA7 ISCA2 DCAF12L2 KIAA1549L LGI3 TFAP4 AQP6 SOCS6 CCDC42 RASGRP2 CMIP SACK1E PALM NAT14 CCNO SPATA31C2 POLR2H PPFIA2 CEP120
CCL16 LRRC15 TREX2 RNF207 RTL6 DBN1 CALHM1 LDOC1 SPOUT1 VSX2 ADAMTS4 ARHGEF19 BCAM TRAF3IP2 LRRC7 G2E3 SARNP ACSL4 SLC25A2 UGT1A1 NEUROG3 HSPA4L TIFA PCDH11X TBC1D26
PCDH12 ZCCHC3 KDM4D CWC15 SLC38A3 SLC35E4 GRM2 SMIM7 TMEM38A USP9X OTUD1 LOC102724428 CCSAP ABHD1 PKIA CIROP CCND2 TMIE RNF7 SESN2 MED29 VPS13C ZNF12 MAFB RANGRF
KLHL29 YDJC EXOSC6 ITGB7 BAIAP2L2 SLC35G5 FAM43B S100A10 BLMH CACNG3 TAC4 CETN2 VSIG10L PTAFR TMC2 ADA2 AP3D1 RPS6KA2 MAP2K2 DAZAP1 MOCS1 PPM1L RTL1 PDZD4 EPOP
ENTPD8 NINL FSD1 IPO4 WDR24 PTGES3 TMEM59L HPCA ACOT7 SMOX HOXC9 MRPS6 AMIGO3 UAP1L1 EED UBAC1 EIF3A UGGT2 CCDC88C SLC26A2 SDCBP2 ANAPC2 FAM50A GCSH SCD5

Link: https://ncbi.nlm.nih.gov/gene/55762
